Organism: Mus musculus
Source: miEAA, GO Annotations indirect mature

microRNAs (12):
mmu-miR-3961, mmu-miR-155-5p, mmu-miR-223-3p, mmu-miR-365-3p, mmu-miR-3086-3p, mmu-miR-1967, mmu-miR-125a-5p, mmu-miR-681, mmu-miR-146a-5p, mmu-miR-5101, mmu-miR-5113, mmu-miR-344f-3p

microRNA set: sensory perception of mechanical stimulus (GO:0050954)
